gluconeogenesis
Gallus gallus, Gene Ontology annotations

The formation of glucose from noncarbohydrate precursors, such as pyruvate, amino acids and glycerol.

Identifier: GO:0006094
Synonyms: glucose biosynthesis; glucose biosynthetic process
Parent terms: is a glucose metabolic process; is a hexose biosynthetic process
Aspect: biological process
Evidence codes: IBA biological aspect of ancestor; IEA electronic annotation; ISM sequence model; NAS non-traceable author statement; TAS traceable author statement

Genes annotated directly (15):
- ALDOB (aldolase, fructose-bisphosphate B): involved in, TAS
- ALDOC (aldolase, fructose-bisphosphate C): involved in, TAS; IEA
- FBP2 (fructose-bisphosphatase 2): involved in, IBA
- GAPDH (glyceraldehyde-3-phosphate dehydrogenase): involved in, NAS PMID:6687938
- GOT1 (glutamic-oxaloacetic transaminase 1): involved in, IEA
- GPI (glucose-6-phosphate isomerase): involved in, IEA; IBA
- MDH1 (malate dehydrogenase 1): involved in, TAS
- MDH2 (malate dehydrogenase 2): involved in, TAS; IEA
- PCK1 (phosphoenolpyruvate carboxykinase 1): involved in, NAS PMID:8399801; TAS PMID:9800330; TAS; IEA; 1 more
- PCK2 (phosphoenolpyruvate carboxykinase 2, mitochondrial): involved in, NAS PMID:8399801; TAS; IEA; IBA
- PGAM1 (phosphoglycerate mutase 1): involved in, TAS; IEA
- PGK2 (phosphoglycerate kinase 2): involved in, TAS; IBA
- PPARGC1A (PPARG coactivator 1 alpha): involved in, IEA
- RBP4 (retinol binding protein 4): involved in, ISM PMID:11738088
- SLC37A4 (solute carrier family 37 member 4): involved in, IEA

Genes annotated directly: involved in, IBA; IEA (5):
- FBP1 (fructose-bisphosphatase 1)
- G6PC3 (glucose-6-phosphatase catalytic subunit 3)
- G6PC (glucose-6-phosphatase catalytic subunit)
- TPI1 (triosephosphate isomerase 1)
- G6PC2 (glucose-6-phosphatase catalytic subunit 2)
